Sunken Eyes
Homo sapiens, Harmonizome dataset DisGeNET Gene-Phenotype Associations

Link: https://www.disgenet.org/browser/0/1/0/C0423224
Set type: phenotype
Association: gene-phenotype associations curated from genetic association studies
Measurement: genetic association by data aggregation from genome-wide association and other genetic association studies

Genes (170):
ABL1, ACTL6B, AGL, ALKBH8, ALMS1, AP1S2, ARNT2, ATAD3A, ATN1, BCR, BPTF, BRAF, CACNA1G, CAMTA1, CDKL5, CENPF, CHN1, COL25A1, COL3A1, CRB1, CREBBP, CRKL, CRPPA, CTBP1, DCPS,
DEAF1, DHPS, DIS3L2, DNM1L, DPYD, DYRK1A, EBF3, EEF1A2, EMC1, EP300, ERCC1, ERCC2, ERCC4, ERCC6, ERCC8, EXOSC2, FARSB, FBN1, FBN2, FBXO11, FBXO31, FIBP, FLII, FMR1, GABRD,
GATA4, GATAD2B, GJA1, GJA5, GJA8, GORAB, GPKOW, GRIA3, GRIN2B, GSC, HACE1, HDAC4, HDAC8, HHAT, HMGA2, HS6ST2, HUWE1, HYLS1, IARS2, IGF1R, IQSEC2, JAG1, KCNAB2, KCNK4, KCNQ2,
KCNQ3, KDM5C, KIDINS220, KIF7, KMT2E, LARP7, LAS1L, LEMD3, MAFB, MAPK1, MAPK8IP3, MECP2, MED13L, MEF2C, MEIS2, MIPEP, MYH3, NALCN, NDP, NFIX, NGF, NTRK1, OCRL, OPHN1, ORAI1,
OSGEP, OTUD6B, PAK1, PHF6, PIEZO2, PIGY, PIK3CA, PIK3R1, PLEC, POLR3A, POU1F1, PPP2R5D, PRDM16, PRMT7, PRPS1, PRRT2, PSMD12, PUF60, PUS7, PYCR1, RAB3GAP1, RAI1, RARS2, RERE, SBDS,
SCN2A, SCN8A, SEPTIN9, SH3PXD2B, SHANK3, SIN3A, SKI, SLC35A1, SLC9A6, SLC9A7, SMAD4, SON, SRC, SRCAP, SSR4, STAG1, STAT3, STIM1, SYNGAP1, TAF1, TAFAZZIN, TBC1D20, TBCE, TBCK, TBL1XR1,
TBX15, TCF20, TCF4, THOC6, TMEM237, TMEM67, TMEM94, TPRKB, TRIM8, TRIP12, TRRAP, TTI2, UBA5, UBE2A, UBE3A, WAC, XRCC4, ZBTB20, ZEB2, ZRANB3
